decreased inner hair cell stereocilia number
Mus musculus, Mouse Genome Informatics, Mammalian Phenotype annotations of single-gene genotypes

decreased number (or less than the expected 100 or so) of the nonmotile, actin-filled specialized microvilli (stereocilia) normally arrayed on cochlear inner hair cells

Identifier: MP:0004534
Synonyms: reduced inner hair cell stereocilia number
Parent terms: is a decreased cochlear hair cell stereocilia number; is a abnormal inner hair cell stereociliary bundle morphology

Genes whose perturbation gives this phenotype (13):
- Atoh1 (atonal bHLH transcription factor 1): Atoh1<trhl>/Atoh1<trhl> PMID:24265785
- Baiap2l2 (BAI1-associated protein 2-like 2): Baiap2l2<tm1b(EUCOMM)Hmgu>/Baiap2l2<tm1b(EUCOMM)Hmgu> PMID:33151556
- Eps8l2 (EPS8-like 2): Eps8l2<tm1Wma>/Eps8l2<tm1Wma> PMID:23918390
- Fscn2 (fascin actin-bundling protein 2): Fscn2<ahl8>/Fscn2<ahl8> PMID:20660251
- Grxcr1 (glutaredoxin, cysteine rich 1): Grxcr1<pi>/Grxcr1<pi> PMID:11276175
- Myo6 (myosin VI): Myo6<chl>/Myo6<chl> PMID:23485424
- Myo7a (myosin VIIA): Myo7a<Hdb>/Myo7a<Hdb> PMID:15389316; Myo7a<ewaso>/Myo7a<ewaso> PMID:23251483; Myo7a<dmbo2>/Myo7a<dmbo2> PMID:23251483
- Pcdh15 (protocadherin 15): Pcdh15<roda>/Pcdh15<roda> PMID:24044941
- Pls1 (plastin 1 (I-isoform)): Pls1<tm1Fri>/Pls1<tm1Fri> PMID:25124451
- Ptprq (protein tyrosine phosphatase receptor type Q): Ptprq<tm1Bow>/Ptprq<tm1Bow> PMID:14534255; Ptprq<tm2Bow>/Ptprq<tm2Bow> PMID:14534255
- Ripor2 (RHO family interacting cell polarization regulator 2): Ripor2<tm1(KOMP)Vlcg>/Ripor2<tm1(KOMP)Vlcg> PMID:27269051
- Slc7a14 (solute carrier family 7 (cationic amino acid transporter, y+ system), member 14): Slc7a14<em1Jqu>/Slc7a14<em1Jqu> PMID:35394837; Slc7a14<em1Jin>/Slc7a14<em1Jin> PMID:35394837
- Tprn (taperin): Tprn<em1Pghu>/Tprn<em1Pghu> PMID:27693694
